colonic adenocarcinoma cell
Homo sapiens, TISSUES (Jensen lab), knowledge channel; confidence from 1 to 5

A cell of an adenocarcinoma of the colon is a malignant neoplastic epithelial lesion, arising from the colonic mucosa.

Identifier: BTO:0000032
Parent terms: is a colorectal adenocarcinoma cell; is a colonic cancer cell
Aspect: BrendaTissueOBO

Genes annotated directly: confidence 4, UniProtKB-RC (77):
- ABCB5 (ATP binding cassette subfamily B member 5)
- ABCE1 (ATP binding cassette subfamily E member 1)
- ADGRE5 (adhesion G protein-coupled receptor E5)
- ALAS1 (5'-aminolevulinate synthase 1)
- ANXA13 (annexin A13)
- ANXA2 (annexin A2)
- ANXA7 (annexin A7)
- ASMTL (acetylserotonin O-methyltransferase like)
- ASPM (assembly factor for spindle microtubules)
- ATIC (5-aminoimidazole-4-carboxamide ribonucleotide formyltransferase/IMP cyclohydrolase)
- B3GALT1 (beta-1,3-galactosyltransferase 1)
- B3GALT5 (beta-1,3-galactosyltransferase 5)
- BTF3 (basic transcription factor 3)
- CAD (carbamoyl-phosphate synthetase 2, aspartate transcarbamylase, and dihydroorotase)
- CAMLG (calcium modulating ligand)
- CARS2 (cysteinyl-tRNA synthetase 2, mitochondrial)
- CD44 (CD44 molecule (IN blood group))
- CDC20 (cell division cycle 20)
- CDH17 (cadherin 17)
- CDK5RAP3 (CDK5 regulatory subunit associated protein 3)
- CEACAM1 (CEA cell adhesion molecule 1)
- CLDN7 (claudin 7)
- CLIC5 (CLIC family member 5)
- CTNNB1 (catenin beta 1)
- DDOST (dolichyl-diphosphooligosaccharide--protein glycosyltransferase non-catalytic subunit)
- DEAF1 (DEAF1 transcription factor)
- EIF6 (eukaryotic translation initiation factor 6)
- EREG (epiregulin)
- FOXH1 (forkhead box H1)
- FTH1 (ferritin heavy chain 1)
- GAPDH (glyceraldehyde-3-phosphate dehydrogenase)
- GOLGA2 (golgin A2)
- GTF2I (general transcription factor IIi)
- IGF2BP2 (insulin like growth factor 2 mRNA binding protein 2)
- IQCB1 (IQ motif containing B1)
- ITPA (inosine triphosphatase)
- KIF18A (kinesin family member 18A)
- MRPL49 (mitochondrial ribosomal protein L49)
- MYO10 (myosin X)
- NCF2 (neutrophil cytosolic factor 2)
- NDUFB9 (NADH:ubiquinone oxidoreductase subunit B9)
- NIP7 (nucleolar pre-rRNA processing protein NIP7)
- NOS2 (nitric oxide synthase 2)
- NOTUM (notum, palmitoleoyl-protein carboxylesterase)
- NOXA1 (NADPH oxidase activator 1)
- NR4A1 (nuclear receptor subfamily 4 group A member 1)
- PEX19 (peroxisomal biogenesis factor 19)
- PGK1 (phosphoglycerate kinase 1)
- PTOV1 (PTOV1 extended AT-hook containing adaptor protein)
- PYGB (glycogen phosphorylase B)
- RAN (RAN, member RAS oncogene family)
- RAP1B (RAP1B, member of RAS oncogene family)
- RNGTT (RNA guanylyltransferase and 5'-phosphatase)
- RPL13 (ribosomal protein L13)
- RPL3 (ribosomal protein L3)
- RPL9 (ribosomal protein L9)
- RPS15A (ribosomal protein S15a)
- RPS20 (ribosomal protein S20)
- RPS29 (ribosomal protein S29)
- RPS3 (ribosomal protein S3)
- RPS6 (ribosomal protein S6)
- RPS8 (ribosomal protein S8)
- RUVBL1 (RuvB like AAA ATPase 1)
- SLC11A2 (solute carrier family 11 member 2)
- SLC25A3 (solute carrier family 25 member 3)
- SMAD2 (SMAD family member 2)
- SRP14 (signal recognition particle 14)
- SRSF1 (serine and arginine rich splicing factor 1)
- SULT1A1 (sulfotransferase family 1A member 1)
- SUMO1 (small ubiquitin like modifier 1)
- TGM2 (transglutaminase 2)
- TYMS (thymidylate synthetase)
- UBE2S (ubiquitin conjugating enzyme E2 S)
- UBE2V1 (ubiquitin conjugating enzyme E2 V1)
- UMPS (uridine monophosphate synthetase)
- WWOX (WW domain containing oxidoreductase)
- ZG16 (zymogen granule protein 16)
